embryonic ectodermal digestive tract morphogenesis (GO:0048613)
Caenorhabditis elegans, WormEnrichr library Coexpression Predicted GO Biological Process 2018

Set type: genes predicted for the term from their co-expression with genes already linked to it

Genes (200):
afd-1, agef-1, ajm-1, ama-1, ani-1, ani-2, apc-17, arid-1, atg-9, atm-1, atx-2, cam-1, cand-1, cbp-1, cdh-3, cdh-4, chc-1, chd-3, clec-78, clh-5, clk-2, cmtr-1, cnt-2, cogc-1, coh-1,
col-99, cpsf-1, crb-1, csk-1, daf-2, depd-5, dhc-1, dhhc-8, dlg-1, dna-2, dog-1, dys-1, ebax-1, ebp-1, eel-1, egl-27, ego-2, F47G4.4, fzr-1, gap-3, gck-4, gcn-1, gcn-2, gex-2, grdn-1,
hbl-1, hcp-1, hecd-1, hgap-2, him-1, hmp-1, hmp-2, hmr-1, hpo-11, icp-1, ints-1, ints-2, itsn-1, jac-1, klp-19, laf-1, lam-2, lat-1, lem-2, let-363, let-526, let-711, let-765, lgl-1, lin-13,
lin-17, lin-36, lin-38, lin-7, lpd-3, lrp-2, luc-7L3, M04F3.5, mab-20, magi-1, mcd-1, mel-11, mel-28, mep-1, mrck-1, mtm-3, nhl-2, nkcc-1, nmy-2, nos-3, npp-10, npp-14, npp-21, npp-3, npp-6,
npp-9, ntl-3, nurf-1, pad-1, par-1, par-3, par-4, pezo-1, pfs-2, phka-1, phkb-1, pifk-1A, pigw-1, plx-1, plx-2, pole-1, pop-1, pqn-80, prp-8, psme-4, ptp-3, R06F6.8, R09E10.5, rbc-1, rga-4,
rin-1, rme-6, rme-8, rom-4, rpm-1, rrf-3, rsa-2, sam-10, sax-2, sax-3, sax-7, scc-2, scc-3, sdc-3, sec-16A.1, sec-16A.2, sel-2, set-16, set-26, sfa-1, sma-1, smc-4, snf-6, snrp-200, spc-1,
sptf-3, sqd-1, sqv-6, src-1, ssl-1, sur-2, syd-2, syg-1, syg-2, taf-1, taf-2, taf-6.2, tbc-13, tbc-9, ten-1, tftc-1, tlk-1, tln-1, tol-1, top-2, top-3B, tra-2, trr-1, tsg-101, ttc-7,
tub-2, ubr-5, unc-33, unc-34, unc-40, unc-44, unc-70, unc-71, uso-1, vab-1, vab-10, vps-11, vps-13D, vps-15, vps-50, wnk-1, xpd-1, xrn-1, Y54E2A.4, Y56A3A.2, Y59C2A.2, zfp-1, zoo-1, zyg-8, zyg-9
